Gene list: IKBKG
Organism: Homo sapiens
Source: Harmonizome dataset MSigDB Cancer Gene Co-expression Modules
Set type: co-expressed gene
Association: gene-gene associations by co-expression of genes across collections of microarray samples
Measurement: gene expression by microarray or RNA-seq
inhibitor of kappa light polypeptide gene enhancer in B-cells, kinase gamma. This gene encodes the regulatory subunit of the inhibitor of kappaB kinase (IKK) complex, which activates NF-kappaB resulting in activation of genes involved in inflammation, immunity, cell survival, and other pathways. Mutations in this gene result in incontinentia pigmenti, hypohidrotic ectodermal dysplasia, and several other types of immunodeficiencies. Multiple transcript variants encoding different isoforms have been found for this gene. A pseudogene highly similar to this locus is located in an adjacent region of the X chromosome. [provided by RefSeq, Aug 2011] (NCBI Entrez Gene Database, 8517)
Link: http://www.broadinstitute.org/gsea/msigdb/cards/MORF_IKBKG

Genes (135):
- CASP2 (caspase 2)
- BAHD1 (bromo adjacent homology domain containing 1)
- ARPC4 (actin related protein 2/3 complex subunit 4)
- NDST1 (N-deacetylase and N-sulfotransferase 1)
- HSF4 (heat shock transcription factor 4)
- HMG20B (high mobility group 20B)
- PFDN1 (prefoldin subunit 1)
- PHB1 (prohibitin 1)
- RBM8A (RNA binding motif protein 8A)
- PRPH (peripherin)
- LDB1 (LIM domain binding 1)
- NUDT3 (nudix hydrolase 3)
- CIB1 (calcium and integrin binding 1)
- PAX8 (paired box 8)
- HNRNPL (heterogeneous nuclear ribonucleoprotein L)
- M6PR (mannose-6-phosphate receptor, cation dependent)
- IKBKG (inhibitor of nuclear factor kappa B kinase regulatory subunit gamma)
- PMF1 (polyamine modulated factor 1)
- ZBED1 (zinc finger BED-type containing 1)
- PMS2P3 (PMS1 homolog 2, mismatch repair system component pseudogene 3)
- CNPPD1 (cyclin Pas1/PHO80 domain containing 1)
- RPA2 (replication protein A2)
- SLC12A4 (solute carrier family 12 member 4)
- OTUB1 (OTU deubiquitinase, ubiquitin aldehyde binding 1)
- CSNK1D (casein kinase 1 delta)
- DIP2C (DIP2 acetate--CoA ligase C (putative))
- ADAM15 (ADAM metallopeptidase domain 15)
- B4GALT3 (beta-1,4-galactosyltransferase 3)
- PAIP2B (poly(A) binding protein interacting protein 2B)
- SETD1B (SET domain containing 1B, histone lysine methyltransferase)
- MTX1 (metaxin 1)
- GTF2F1 (general transcription factor IIF subunit 1)
- MMP25 (matrix metallopeptidase 25)
- PTPN9 (protein tyrosine phosphatase non-receptor type 9)
- MR1 (major histocompatibility complex, class I-related)
- DYRK2 (dual specificity tyrosine phosphorylation regulated kinase 2)
- MCRS1 (microspherule protein 1)
- RASSF7 (Ras association domain family member 7)
- SLC6A9 (solute carrier family 6 member 9)
- PSD4 (pleckstrin and Sec7 domain containing 4)
- PARN (poly(A)-specific ribonuclease)
- AP3B1 (adaptor related protein complex 3 subunit beta 1)
- HACL2 (2-hydroxyacyl-CoA lyase 2)
- POLR2A (RNA polymerase II subunit A)
- ZFPL1 (zinc finger protein like 1)
- TUB (TUB bipartite transcription factor)
- PML (PML nuclear body scaffold)
- GPR35 (G protein-coupled receptor 35)
- RABAC1 (Rab acceptor 1)
- DCAF7 (DDB1 and CUL4 associated factor 7)
- ENTREP3 (endosomal transmembrane epsin interactor 3)
- ANKRD12 (ankyrin repeat domain 12)
- SFSWAP (splicing factor SWAP)
- CRHR2 (corticotropin releasing hormone receptor 2)
- TSPO2 (translocator protein 2)
- ARHGEF1 (Rho guanine nucleotide exchange factor 1)
- ARSL (arylsulfatase L)
- DRG2 (developmentally regulated GTP binding protein 2)
- RPS6KB2 (ribosomal protein S6 kinase B2)
- CNP (2',3'-cyclic nucleotide 3' phosphodiesterase)
- CAMK2B (calcium/calmodulin dependent protein kinase II beta)
- SCAMP5 (secretory carrier membrane protein 5)
- SIK3 (SIK family kinase 3)
- KHNYN (KH and NYN domain containing)
- RPRD2 (regulation of nuclear pre-mRNA domain containing 2)
- COPS6 (COP9 signalosome subunit 6)
- ZNF592 (zinc finger protein 592)
- MC2R (melanocortin 2 receptor)
- PRKCSH (PRKCSH beta subunit of glucosidase II)
- SLC5A2 (solute carrier family 5 member 2)
- LSM12 (LSM12 homolog)
- IGHMBP2 (immunoglobulin mu DNA binding protein 2)
- RABGGTA (Rab geranylgeranyltransferase subunit alpha)
- PIGB (phosphatidylinositol glycan anchor biosynthesis class B)
- ALDH4A1 (aldehyde dehydrogenase 4 family member A1)
- DGCR11 (DiGeorge syndrome critical region gene 11)
- GHITM (growth hormone inducible transmembrane protein)
- WWOX (WW domain containing oxidoreductase)
- WDR62 (WD repeat domain 62)
- TPMT (thiopurine S-methyltransferase)
- CAMSAP1 (calmodulin regulated spectrin associated protein 1)
- DHRS1 (dehydrogenase/reductase 1)
- CDC25C (cell division cycle 25C)
- MGAT1 (alpha-1,3-mannosyl-glycoprotein 2-beta-N-acetylglucosaminyltransferase)
- USP19 (ubiquitin specific peptidase 19)
- MVK (mevalonate kinase)
- AGER (advanced glycosylation end-product specific receptor)
- EML3 (EMAP like 3)
- GFUS (GDP-L-fucose synthase)
- TCOF1 (treacle ribosome biogenesis factor 1)
- ZKSCAN3 (zinc finger with KRAB and SCAN domains 3)
- FDXR (ferredoxin reductase)
- PVT1 (Pvt1 oncogene)
- CNOT4 (CCR4-NOT transcription complex subunit 4)
- SLC22A24 (solute carrier family 22 member 24)
- AP2A2 (adaptor related protein complex 2 subunit alpha 2)
- SH2B1 (SH2B adaptor protein 1)
- CRYBA4 (crystallin beta A4)
- ARAF (A-Raf proto-oncogene, serine/threonine kinase)
- CNTN1 (contactin 1)
- ADAMTSL2 (ADAMTS like 2)
- CRCP (CGRP receptor component)
- PCBP3 (poly(rC) binding protein 3)
- NELFB (negative elongation factor complex member B)
- PPP1R10 (protein phosphatase 1 regulatory subunit 10)
- TMEM94 (transmembrane protein 94)
- TUBGCP2 (tubulin gamma complex component 2)
- PLIN3 (perilipin 3)
- HMGXB3 (HMG-box containing 3)
- ORC1 (origin recognition complex subunit 1)
- ENTREP1 (endosomal transmembrane epsin interactor 1)
- RXRB (retinoid X receptor beta)
- DDX11 (DEAD/H-box helicase 11)
- IFT140 (intraflagellar transport 140)
- MCM3AP (minichromosome maintenance complex component 3 associated protein)
- FKBP15 (FKBP prolyl isomerase family member 15)
- VAMP3 (vesicle associated membrane protein 3)
- FANCG (FA complementation group G)
- GRB2 (growth factor receptor bound protein 2)
- ST14 (ST14 transmembrane serine protease matriptase)
- SLC9A1 (solute carrier family 9 member A1)
- DDB1 (damage specific DNA binding protein 1)
- TRA2A (transformer 2 alpha homolog)
- GSK3A (glycogen synthase kinase 3 alpha)
- MPP2 (MAGUK p55 scaffold protein 2)
- PKMYT1 (protein kinase, membrane associated tyrosine/threonine 1)
- USP11 (ubiquitin specific peptidase 11)
- PITPNM1 (phosphatidylinositol transfer protein membrane associated 1)
- CSNK2A1 (casein kinase 2 alpha 1)
- PCGF1 (polycomb group ring finger 1)
- IGSF9B (immunoglobulin superfamily member 9B)
- MYL2 (myosin light chain 2)
- KDM3B (lysine demethylase 3B)
- GRK6 (G protein-coupled receptor kinase 6)
- NFRKB (nuclear factor related to kappaB binding protein)
